# N-terminal peptidyl-proline dimethylation

Organism: Homo sapiens
Source: Gene Ontology annotations
Aspect: biological process
Evidence codes: IDA direct assay

The methylation of the N-terminal proline of proteins to form the derivative N,N-dimethyl-L-proline.

Genes annotated directly (1):
- NTMT1 (N-terminal Xaa-Pro-Lys N-methyltransferase 1): involved in, IDA PMID:20481588; IDA PMID:20668449

Identifier: GO:0018016
Parent terms: is a N-terminal protein amino acid modification
